Organism: Xenopus tropicalis
Source: Alliance of Genome Resources disease annotations
Evidence codes: IEA electronic annotation

Associated genes (1):
- alx4 (ALX homeobox 4): implicated via orthology, IEA based on ALX4 (Hsa)

Disease: frontonasal dysplasia 2
A frontonasal dysplasia that has material basis in homozygous mutation in the ALX4 gene on chromosome 11p11.
Identifier: DOID:0081046
Synonyms: FND2; FRONTONASAL DYSPLASIA WITH ALOPECIA AND GENITAL ANOMALY
Parent terms: is a autosomal recessive disease; is a frontonasal dysplasia; is a cryptorchidism; is a craniosynostosis; is a Hypertelorism; is a alopecia
